positive regulation of antifungal innate immune response
Bos taurus, Gene Ontology annotations

Any process that activates or increases the frequency, rate or extent of an antifungal innate immune response.

Identifier: GO:1905036
Synonyms: up regulation of antifungal innate immune response; up-regulation of antifungal innate immune response; upregulation of antifungal innate immune response
Parent terms: is a positive regulation of innate immune response; is a regulation of antifungal innate immune response
Regulates: positively regulates antifungal innate immune response
Aspect: biological process
Evidence codes: IEA electronic annotation

Genes annotated directly (1):
- TRIM62 (tripartite motif containing 62): involved in, IEA
